# PMC5577301-in-17-237-s001.xls-AR Downregulated DEGs-Kidney GSE9493 GENE AR

Organism: Homo sapiens
Source: Enrichr library Rummagene transcription factors
Set type: gene sets mined from supplementary tables of open-access papers
Resource: https://rummagene.com/

Genes (151):
ABCA5, ABCC2, ACE2, ACOT12, ACOT6, ACSF2, AFM, AFMID, ALDH5A1, ALLC, AP5B1, ASPA, ATOH7, ATP6V1C2, CCDC181, CCSER1, CDA, CDHR5, CEL, CEP131, CERS4, CES4A, CGB1, CGB2, CGB3,
CGB5, CGB7, CGB8, CHCHD10, CHP2, CHST8, CIC, COL24A1, CPLX1, CPN2, CSDC2, CTXN3, CYP4A11, CYP4A22, CYP4F3, D2HGDH, DHDH, DIO1, DOCK3, DPP10, DPYS, EGF, ENPP6, EPHX1, FABP1,
FAHD2A, FAHD2B, FBXW8, GPAT3, GPR146, GSTA1, GSTA2, GSTA3, GSTA5, HAO1, HAO2, HAUS8, HSD11B2, IL13RA2, KATNAL2, KCNN2, KHK, KLKB1, LDHD, LHB, LHPP, LRP1B, MAMDC4, MARK4, MATCAP1,
MEIOB, MGAM, MIOX, MLXIPL, MME, MRO, MROH7, MTTP, MUC19, MYRFL, NECAB2, NHSL3, NQO2, OGDHL, OLFM3, PC, PCK2, PKLR, PLG, PNPLA3, POLM, PROZ, PRR35, PTPRT, PYM1,
RAB3A, RBPMS2, RDH12, RENBP, RGS9BP, RHBDL1, RHBG, RIDA, RNF212B, RSAD1, RUSC2, SEC31B, SERPINA10, SF3A2, SFXN2, SHANK3, SLC12A3, SLC12A6, SLC16A10, SLC22A1, SLC25A34, SLC4A3, SLC4A9, SLC5A11, SLC6A19,
SORCS1, SPAG17, SPAG5, SSUH2, STK33, SUSD2, SYDE2, TMEM178A, TREH, UBALD1, UBE2QL1, UPP2, VIP, XPNPEP2, YBX2, ZCWPW1, ZDHHC11, ZDHHC11B, ZDHHC12, ZNF324, ZNF324B, ZNF488, ZNF580, ZNF711, ZNF750,
ZYG11A

Study: PMC5577301, GSE9493
